lens development in camera-type eye
Danio rerio, ZFIN single-gene phenotypes, by affected structure or process

The process whose specific outcome is the progression of the lens over time, from its formation to the mature structure. The lens is a transparent structure in the eye through which light is focused onto the retina. An example of this process is found in Mus musculus.

Identifier: GO:0002088
Synonyms: lens development; lens development in camera-style eye
Parent terms: is a animal gross anatomical part developmental process; part of camera-type eye development
Child terms with annotated genes: lens morphogenesis in camera-type eye (11); lens fiber cell differentiation (21); lens epithelial cell proliferation (1)
Aspect: biological process

Genes whose perturbation gives this phenotype (31):
- alox12 (arachidonate 12-lipoxygenase): (disrupted) AB + MO2-alox12 ZDB-PUB-111207-10; (disrupted) AB + MO1-alox12 ZDB-PUB-111207-10
- ankrd33aa (ankyrin repeat domain 33Aa): (disrupted) AB + MO1-ankrd33aa ZDB-PUB-200115-9
- ca14 (carbonic anhydrase 14): (disrupted) AB + MO2-ca14 ZDB-PUB-200115-9
- cdh11 (cadherin 11, type 2, OB-cadherin (osteoblast)): (disrupted) WT + MO2-cdh11 ZDB-PUB-120117-23; (disrupted) WT + MO1-cdh11 ZDB-PUB-120117-23; (disrupted) WT + MO3-cdh11 ZDB-PUB-120117-23
- cryaa (crystallin, alpha A): (process quality) WT + MO3-cryaa ZDB-PUB-150708-6
- cryaba (crystallin, alpha B, a): (process quality) WT + MO2-cryaba ZDB-PUB-150708-6
- cryabb (crystallin, alpha B, b): (process quality) WT + MO2-cryabb ZDB-PUB-150708-6
- dhx32b (DEAH-box helicase 32b): (disrupted) AB + MO1-dhx32b ZDB-PUB-200115-9
- dkk3b (dickkopf WNT signaling pathway inhibitor 3b): (disrupted) AB + MO1-dkk3b ZDB-PUB-200115-9
- dnajb1a (DnaJ heat shock protein family (Hsp40) member B1a): (disrupted) WT + MO1-dnajb1a ZDB-PUB-160525-6
- dnase1l1l (deoxyribonuclease I-like 1-like): (process quality) dnase1l1l<he1/he1> (AB) ZDB-PUB-200221-4; (process quality) WT + MO1-dnase1l1l ZDB-PUB-140817-3
- fn1a (fibronectin 1a): (disrupted) fn1a<tl43c/tl43c> ZDB-PUB-121102-42
- fzd8a (frizzled class receptor 8a): (disrupted) fzd8a<sdu7/sdu7> ZDB-PUB-180609-9
- gja8b (gap junction protein alpha 8 paralog b): (decreased process quality) gja8b<zko933a/zko933a> ZDB-PUB-210123-4
- hist2h3ca1 (histone 2, H3ca1): (disrupted) ia16Tg + MO1-hist2h3ca1 ZDB-PUB-190418-11; (disrupted) pt6Tg + MO1-hist2h3ca1 ZDB-PUB-190418-11
- inpp5ka (inositol polyphosphate-5-phosphatase Ka): (disrupted) AB + MO2-inpp5ka ZDB-PUB-170214-14
- itga5 (integrin subunit alpha 5): (disrupted) itga5<kt451/kt451> ZDB-PUB-121102-42
- lama1 (laminin subunit alpha 1): (arrested) lama1<nt7/nt7> (AB) ZDB-PUB-011217-9; (process quality) lama1<uw1/uw1> ZDB-PUB-160625-6
- mipa (major intrinsic protein of lens fiber a): (disrupted) AB + MO1-mipa ZDB-PUB-100806-3
- mipb (major intrinsic protein of lens fiber b): (disrupted) AB + MO1-mipb ZDB-PUB-100806-3
- occ: (disrupted) occ<w234/w234>; q01Tg ZDB-PUB-170420-6; (disrupted) occ<w234/w234> (AB) ZDB-PUB-170420-6
- pals1a (protein associated with LIN7 1, MAGUK p55 family member a): (delayed) pals1a<m227/m227> ZDB-PUB-100910-13
- pax6b (paired box 6b): (disrupted) pax6b<tq253a/tq253a> ZDB-PUB-070409-9
- pitx3 (paired-like homeodomain 3): (disrupted) WT + MO3-pitx3 ZDB-PUB-110629-33
- plaat1 (phospholipase A and acyltransferase 1): (decreased process quality) plaat1<jt11/jt11> ZDB-PUB-210416-4
- plk1 (polo-like kinase 1 (Drosophila)): (decreased process quality) plk1<tju2/tju2> (TU) ZDB-PUB-190110-6
- ptk2ab (protein tyrosine kinase 2ab): (disrupted) WT + MO1-ptk2ab ZDB-PUB-121102-42
- sf3b4 (splicing factor 3b, subunit 4): (process quality) sf3b4<hi1159Tg/hi1159Tg> ZDB-PUB-240205-5
- sufu (suppressor of fused homolog (Drosophila)): (disrupted) sufu<tm146d/tm146d> ZDB-PUB-070409-9
- unc45b (unc-45 myosin chaperone B): (process quality) unc45b<sb60/sb60> ZDB-PUB-170525-7
- wdr17 (WD repeat domain 17): (disrupted) AB + MO1-wdr17 ZDB-PUB-200115-9

Further genes annotated to more specific terms (17):
- sox21b (SRY-box transcription factor 21b)
- epha2b (eph receptor A2 b)
- psmd6 (proteasome 26S subunit, non-ATPase 6)
- foxe3 (forkhead box E3)
- mab21l2 (mab-21-like 2)
- plod3 (procollagen-lysine, 2-oxoglutarate 5-dioxygenase 3)
- tcf4 (transcription factor 4)
- lgsn (lengsin, lens protein with glutamine synthetase domain)
- p4htmb (prolyl 4-hydroxylase, transmembrane b)
- celf1 (cugbp, Elav-like family member 1)
- rbm24a (RNA binding motif protein 24a)
- hsf4 (heat shock transcription factor 4)
- fzr1a (fizzy and cell division cycle 20 related 1a)
- dmbx1a (diencephalon/mesencephalon homeobox 1a)
- vps45 (vacuolar protein sorting 45 homolog)
- cdipt (CDP-diacylglycerol--inositol 3-phosphatidyltransferase (phosphatidylinositol synthase))
- ankrd33ab (ankyrin repeat domain 33Ab)
